Organism: Schizosaccharomyces pombe
Source: PomBase single-locus phenotype annotations

Genes whose perturbation gives this phenotype (1):
- rga6 (Rho-type GTPase-activating protein Rga6): rga6+ (wild_type, Overexpression, microscopy) PMID:26960792

Further genes annotated to more specific terms (2):
act1 pck1

Phenotype: viable branched, swollen vegetative cell
A cell morphology phenotype observed in the vegetative growth phase of the life cycle in which a cell is viable and branched, and has a larger volume than normal. In a swollen cell, both length and diameter may be greater than normal, although the cell is only considered elongated if the length:diameter ratio is also greater than normal.
Identifier: FYPO:0007282
Synonyms: viable branched, swollen cell during vegetative growth
Parent terms: is a branched vegetative cell; is a viable swollen vegetative cell with abnormal cell shape
Child terms with annotated genes: viable branched, swollen, elongated, multinucleate vegetative cell (2)
